Organism: Homo sapiens
Source: GenCC gene-disease validity submissions

Genes (2):
- COL1A1 (collagen type I alpha 1 chain): supportive (autosomal dominant, Orphanet) PMID:15728585 PMID:23692737
- COL1A2 (collagen type I alpha 2 chain): supportive (autosomal dominant, Orphanet) PMID:23692737

Disease: Ehlers-Danlos/osteogenesis imperfecta syndrome
Identifier: MONDO:0016470
